telomerase catalytic core complex
Rattus norvegicus, Gene Ontology annotations

The minimal catalytic core of telomerase is a ribonucleoprotein complex composed of a catalytic reverse transcriptase subunit and an RNA subunit that provides the template for telomeric DNA addition.

Identifier: GO:0000333
Parent terms: is a telomerase holoenzyme complex; is a transferase complex, transferring phosphorus-containing groups
Aspect: cellular component
Evidence codes: IBA biological aspect of ancestor; IEA electronic annotation; ISO sequence orthology

Genes annotated directly (2):
- Terc (telomerase RNA component): part of, IEA; ISO
- Tert (telomerase reverse transcriptase): part of, IBA; IEA; ISO
